# MP_ABNORMAL_PERINEUM_MORPHOLOGY

Organism: Mus musculus
Source: MSigDB 2026.2.Mm, Mammalian Phenotype Ontology

any structural anomaly of the area between the genital organs and the anus that lies beneath the pelvic diaphragm

Members (27):
Ar, Dhh, Efnb2, Ephb2, Fgfr2, Fkbp4, Foxp3, Frem1, Gata5, Gnrh1, Gnrhr, Gpc3, Hmga2, Hoxa10, Hoxa13, Hsd17b3, Kiss1r, Leat1, Lhcgr, Lhfpl2, Nhlh2, Plau, Sall4, Sfn, Sp8,
Tac2, Wdr11

Exact source: MP:0003315
